Organism: Homo sapiens
Source: ChEA3 tissue library, ovary
Content: genes co-expressed with the factor in samples of this tissue

Co-expressed genes (300):
CLIP3, ZSWIM4, ATN1, RFX1, NTN3, ADGRL1, INTS1, CACNA2D2, LRPAP1, RIPOR3, ZNF316, OVOL3, ZNF513, PFKL, LRFN3, WDR6, EMC10, EFEMP2, TSC2, KCNT1, PALM3, XXCOS-LUCA11.5, SNX21, PLEKHF1, BRD4,
ABHD16B, CICP14, PDZD4, KCNJ12, TTYH3, MLC1, IDUA, LAMA5, ESPN, GTPBP6, LRP3, MEX3A, ANP32CP, LRRTM1, TMEM175, H4C14, COL6A2, CRIPAK, CHERP, LCNL1, RPTOR, FGFRL1, ANKRD20A11P, ELOA3P, SLC6A8,
ARHGEF17, FZD10, ZIC4, TRIM46, NOTCH3, TCEA2, MIB2, COL6A1, TCHH, DSPP, PTPN23, AQP12B, FAM43A, RBBP8NL, MCF2L, SLC12A7, FNDC11, PRDM15, ADRA2C, PEX10, ZSCAN25, CLDN3, FSCN2, ULK1, SCARF2,
LFNG, GPR17, ZNF628, AC079112.1, CC2D1A, MGRN1, INF2, TMEM201, WIZ, SH3TC1, WDR24, SYS1, LIMS2, PRDM16, HS6ST1P1, SDK2, SLC35H1, FLG, SLC26A1, TSPEAR, NCOR2, PTGER1, ZNF568, LLGL1, PKD1P1,
GATD3, LMX1B, WFS1, LMTK1, RBM38, TNFRSF25, VASN, MGAT3, GJC2, B4GALNT4, HCFC1, TMEM198, SUSD2, PLXNA1, ACVR1B, IRF2BPL, SV2B, MED26, ALG12, H2AC18, RASSF10, RUNX3, DMWD, UCK1, PASK,
SLC2A6, ASPNAT, PIGQ, BRME1, CD276, AHDC1, ADCY5, TUBGCP2, PKN1, FLRT1, ZBTB45P1, LTC4S, MUC5B, C1orf159, NOTCH1, DDX12P, TSPAN32, MRI1, UNC5B, FAM171A2, GPR146, CTD-2105E13.6, TP53TG5, DIPK1B, NCDN,
RTN4R, HACL2, ANAPC5, PLEKHG5, TRMT61A, SLC34A3, DENND4B, DTX2P1, AVPR2, FOXO3B, RNASE10, TPPP, H4C16, SRPK3, PCNX3, CEL, RUNX1, PKD1P6, RAB40C, CCDC183, ACACB, GAS1, CASKIN1, MOB2, RP11-262H14.5,
AKT1, LCN8, FOXK1, KIF1A, MC1R, RP11-578F21.2, TNK2, ITGB4, DNAAF5, PACS2, POU6F2, CHFR, KLHL25, JAG2, CHPF, EXD3, ESCO1, SCRN2, CCDC71, GLIS2, RP11-346C16.2, PGAP3, PRKCZ, SPTBN2, MATN4,
PABPC1L, ZNF703, RILPL1, VWF, PHRF1, NEURL2, ATP13A1, MAP1S, LRRC71, FIZ1, DNAJC5, ADAM8, NACC1, WNK2, AKAP8L, EIF3FP1, PNMA8B, PRIMA1, IL4I1, CTD-2192J16.24, D2HGDH, DCAF15, OBSL1, FAM181A, CYP26C1,
HDAC4, SCAP, GPR152, DDX11, EPN3, ERF, E4F1, SIX5, PLXNB1, ARVCF, DGKQ, RTEL1-TNFRSF6B, CASZ1, PDK2, FNTB, MAMDC4, H2AC21, MEIS1, SNHG33, ZNF687, TNRC18, MYO9B, CACNA1B, UTP3, GPR137,
ALKBH4, DVL3, NTHL1, TPO, RNF224, ACOT8, TSLIG3A, TSSK1B, NFIX, NEURL4, AMDHD2, AC012358.4, OBSCN, LDB1, PCDHB6, ACTL10, ARID1A, YJU2B, CPLANE2, DLX3, CXXC5, ZNF213, UBQLN4, TBL2, ZNF362,
CTDSP1, H4C1, NPAS3, KEAP1, DOK7, IGSF9B, TRAPPC5, GRID2IP, FCGBP, RHBDF1, SEMA4C, RSPO4, ZNF324, CHRNG, GRIK5, KCNJ9, TEKT4P2, OSBPL7, GFOD3P, MRPL43, SLC2A10, AEBP2, KDM4B, SLC6A10P, TBCD

Transcription factor: ZIC1 (Zic family zinc finger 1)
